Organism: Homo sapiens
Source: Enrichr library GO Molecular Function 2026
Set type: genes annotated to a Gene Ontology molecular function
Resource: http://www.geneontology.org/

Genes (9):
TLR9 PRKRA ARB2A FMR1 TARBP2 TLR7 AGO2 DHX9 DICER1

Gene list: SiRNA Binding (GO:0035197)
